PMC8168470-Table 5.xlsx-Casp-4 GSDMS down-GSE116347B16
Homo sapiens, Enrichr library Rummagene signatures

Study: PMC8168470, GSE116347
Set type: gene sets mined from supplementary tables of open-access papers
Resource: https://rummagene.com/

Labelled down (25):
- ABCD2 (ATP binding cassette subfamily D member 2)
- ACTN1 (actinin alpha 1)
- ALDH2 (aldehyde dehydrogenase 2 family member)
- APOE (apolipoprotein E)
- C1QB (complement C1q B chain)
- C1QC (complement C1q C chain)
- CD109 (CD109 molecule)
- CRLF3 (cytokine receptor like factor 3)
- DAG1 (dystroglycan 1)
- EVL (Enah/Vasp-like)
- HMGN1 (high mobility group nucleosome binding domain 1)
- LAIR1 (leukocyte associated immunoglobulin like receptor 1)
- LAIR2 (leukocyte associated immunoglobulin like receptor 2)
- MX1 (MX dynamin like GTPase 1)
- MX2 (MX dynamin like GTPase 2)
- NDRG3 (NDRG family member 3)
- NQO2 (N-ribosyldihydronicotinamide:quinone dehydrogenase 2)
- NRP2 (neuropilin 2)
- PPIF (peptidylprolyl isomerase F)
- PRDX6 (peroxiredoxin 6)
- PSD3 (pleckstrin and Sec7 domain containing 3)
- QPCT (glutaminyl-peptide cyclotransferase)
- STMN2 (stathmin 2)
- SYK (spleen associated tyrosine kinase)
- SYNC (syncoilin, intermediate filament protein)
